GO term: exocytosis
Species: Rattus norvegicus
Database: Gene Ontology annotations
Description: A process of secretion by a cell that results in the release of intracellular molecules (e.g. hormones, matrix proteins) contained within a membrane-bounded vesicle. Exocytosis can occur either by full fusion, when the vesicle collapses into the plasma membrane, or by a kiss-and-run mechanism that involves the formation of a transient contact, a pore, between a granule (for example of chromaffin cells) and the plasma membrane. The latter process most of the time leads to only partial secretion of the granule content. Exocytosis begins with steps that prepare vesicles for fusion with the membrane (tethering and docking) and ends when molecules are secreted from the cell.
Identifier: GO:0006887
Synonyms: vesicle exocytosis
Parent terms: is a vesicle-mediated transport; is a secretion by cell
Child terms with annotated genes: constitutive secretory pathway (4); regulated exocytosis (136); exocytic insertion of neurotransmitter receptor to postsynaptic membrane (7); exocytic process (46); autophagosome-dependent secretion (1); exosomal secretion (5)
Aspect: biological process
Evidence codes: IBA biological aspect of ancestor; IDA direct assay; IEA electronic annotation; IEP expression pattern; IMP mutant phenotype; ISO sequence orthology; ISS sequence or structural similarity; NAS non-traceable author statement; TAS traceable author statement

Genes annotated directly (25):
- Nrxn1 (neurexin 1): acts upstream of or within, IMP PMID:22235116
- Ccl3 (C-C motif chemokine ligand 3): involved in, ISS; ISO
- Cdk5 (cyclin-dependent kinase 5): involved in, IMP PMID:15331630
- Exoc7 (exocyst complex component 7): involved in, TAS PMID:9405631; IEA; IBA
- Rims2 (regulating synaptic membrane exocytosis 2): involved in, TAS PMID:12871946; IEA
- Sytl2 (synaptotagmin-like 2): involved in, IBA; IEA; ISO
- Anxa4 (annexin A4): involved in, NAS PMID:12020832
- Cdk16 (cyclin-dependent kinase 16): involved in, ISS; IBA; ISO
- Stxbp3 (syntaxin binding protein 3): acts upstream of or within, ISO | involved in, IEA
- Prss12 (serine protease 12): involved in, ISS; ISO
- Cacna1c (calcium voltage-gated channel subunit alpha1 C): involved in, IMP PMID:18562674
- Snap25 (synaptosome associated protein 25): involved in, TAS PMID:12177041; IBA
- Arfgef2 (ARF guanine nucleotide exchange factor 2): involved in, IMP PMID:15198677
- Snap23 (synaptosome associated protein 23): acts upstream of or within, ISO | involved in, IBA; IEA
- Washc1 (WASH complex subunit 1): involved in, IBA; ISO
- Exoc8 (exocyst complex component 8): acts upstream of or within, ISO | involved in, TAS PMID:9405631; IEA
- Sytl4 (synaptotagmin-like 4): acts upstream of or within, ISO | involved in, ISS; IBA
- Stxbp1 (syntaxin binding protein 1): acts upstream of or within, ISO | involved in, IMP PMID:15563604; IEA
- Gcgr (glucagon receptor): involved in, IDA PMID:15459251
- Stxbp2 (syntaxin binding protein 2): acts upstream of or within, ISO | involved in, IEA
- Vamp7 (vesicle-associated membrane protein 7): involved in, IDA PMID:22705394; IBA
- Sytl1 (synaptotagmin-like 1): involved in, IBA; IEA; ISO
- Rab27a (RAB27A, member RAS oncogene family): involved in, TAS PMID:17067543; IBA; ISO
- Doc2b (double C2 domain beta): involved in, IEP PMID:10651871
- Exoc3l1 (exocyst complex component 3-like 1): involved in, IEA; ISO

Genes annotated directly: involved in, IBA (30):
Cadps Exoc5 Exoc6 Rab10 Rab11a Rab12 Rab13 Rab15 Rab27b Rab3b Rab3c Rab3d Rab40b Rab8a Rab8b Scamp2 Scamp4 Scamp5 Snap29 Snap47 Stx11 Stx17 Stx1a Stx1b Stx2
Stx4 Stxbp5l Vamp9 Washc3 Wipf3

Genes annotated directly: involved in, IEA (8):
Ccl12, Exoc1, Exoc3l4, Exoc6b, Rims1, Rims3, Rims4, Sycn

Genes annotated directly: acts upstream of or within, ISO (7):
Myh10, Stx3, Kcnq3, Myo5a, Myo1g, Kcnq2, Grxcr1

Genes annotated directly: involved in, ISO (5):
Ccl5, Ccr1, Mia3, Nlrp5, Rab3a

Genes annotated directly: acts upstream of or within, ISO | involved in, IBA (4):
- Stxbp5 (syntaxin binding protein 5)
- Sytl3 (synaptotagmin-like 3)
- Scamp1 (secretory carrier membrane protein 1)
- Sytl5 (synaptotagmin-like 5)

Genes annotated directly: involved in, IEA; IBA (5):
- Exoc2 (exocyst complex component 2)
- Exoc3 (exocyst complex component 3)
- Exoc3l2 (exocyst complex component 3-like 2)
- Exoc4 (exocyst complex component 4)
- Tnfaip2 (TNF alpha induced protein 2)

Further genes annotated to more specific terms (121):
Abca12, Adora3, Anxa3, Apba1, Apba2, Apold1, Arhgap17, Arl8b, Btk, Cacna1a, Cadps2, Cbl, Cd300a, Chga, Clnk, Cltrn, Cops5, Coro1a, Cplx1, Cplx2, Cplx3, Cplx4, Crhbp, Doc2a, Efr3a,
Eqtn, Erc1, Erc2, Fcer1a, Fcer1g, Fcgr3a, Gnai1, Gnaq, Gpr15lg, Grp, Kctd9, Kit, Lyn, Milr1, Mrgprx2, Myh9, Myo1f, Napa, Nkd2, Nkg7, Nr4a3, Orai1, Otof, P2rx1, P2rx7,
Pex5l, Pi4k2a, Pla2g3, Plek, Ppfia3, Ppp3cb, Prkaca, Prrt2, Rab11b, Rab11fip1, Rab11fip2, Rab11fip5, Rab26, Rab31, Rab44, Rapgef4, Rasef, Rasgrp1, Reln, Rph3a, Rph3al, Sacm1l, Scn11a, Sdf4, Slc18a2,
Snapin, Snca, Sptbn2, Steap2, Steap3, Stx7, Sv2a, Syk, Syn2, Syngr1, Syngr2, Syngr3, Synj1, Syt1, Syt10, Syt11, Syt12, Syt13, Syt2, Syt3, Syt4, Syt5, Syt6, Syt7, Syt8,
Syt9, Tmed10, Tmem167a, Tmem167b, Tmem79, Tph1, Trappc11, Trarg1, Trim9, Tsg101, Tspan18, Unc13a, Unc13b, Unc13c, Unc13d, Vamp1, Vamp2, Vamp3, Vamp8, Ywhaz, Zp4
